GO term: GCU codon-amino acid adaptor activity
Species: Candida albicans SC5314
Database: Gene Ontology annotations
Description: A triplet codon-amino acid adaptor activity that recognizes a GCU codon.
Identifier: GO:0033453
Synonyms: GCT codon-amino acid adaptor activity
Parent terms: is a triplet codon-amino acid adaptor activity
Aspect: molecular function
Evidence codes: ISM sequence model

Genes annotated directly (6):
- tA(AGC)1 (tRNA-Ala): enables, ISM PMID:9023104
- tA(AGC)2 (tRNA-Ala): enables, ISM PMID:9023104
- tA(AGC)3 (tRNA-Ala): enables, ISM PMID:9023104
- tA(AGC)4 (tRNA-Ala): enables, ISM PMID:9023104
- tA(AGC)5 (tRNA-Ala): enables, ISM PMID:9023104
- tA(AGC)7 (tRNA-Ala): enables, ISM PMID:9023104
